Set: IST-MEL1
Species: Homo sapiens
Database: Enrichr library DepMap WG CRISPR Screens Sanger CellLines 2019
Set type: genes whose CRISPR knockout reduces the fitness of a cancer cell line
Resource: https://depmap.org/

Genes (249):
ACAP2, ACAT1, ACSL3, ACTB, ACTR3, ACTR3C, ACVR2A, ADAR, AGAP6, AGR3, AKTIP, ALG10, ALG6, AMD1, ANGPTL3, ARFGEF1, ARHGAP29, ARPC2, ASH2L, ATL2, ATP5MF, BAP1, BBS5, BCAP29, BDP1,
BIRC2, BMPR1A, BORA, BPNT2, BTLA, C18orf32, C19orf25, C5orf15, CCDC112, CCDC43, CCDC82, CCNB1, CCNF, CD47, CDCA5, CENATAC, CKAP2, CKS2, CMC1, CNOT1, COG3, COL11A2, CPSF4, CTDNEP1, CYB5R4,
CYSLTR2, DAPP1, DEFB103B, DEFB114, DEFB125, DEFB128, DEFB129, DEPDC1, DHX35, DMRTC1, DRD5, DROSHA, EAF1, EEF1G, EIF4G1, EIF4G2, ERI1, FAHD2A, FAM133B, FAM168A, FAM50A, FBXL5, FERMT2, FMC1-LUC7L2, FNBP4,
FOXK1, FTH1, G3BP2, GABPB1, GAPDH, GAR1, GBP5, GET1, GET3, GLYATL1, GML, GPI, GPX4, GSK3B, GSTA5, GYPE, H2AX, H2BC5, H3-3B, HDDC2, HERPUD2, HGF, HMGN5, HNRNPA2B1, HSCB,
HSP90AB1, HSP90B1, HUWE1, IER3IP1, IFNL2, IKBKG, INO80E, INTS5, IPO7, ISCA1, ISY1-RAB43, ITGAV, KANSL1, KCTD10, KLHDC1, KMT2D, KRT86, KRTAP4-8, LCE5A, LCMT1, LGI1, LIMS1, LIMS4, LLPH, LYRM7,
MAD2L1BP, MAK, MAOA, MAP3K7, MCIDAS, MCUB, MED26, METTL15, MIA3, MICOS10, MLST8, MLX, MRPL4, MRPL48, MYH9, NAA30, NARS2, NBAS, NDE1, NDUFAF1, NDUFS5, NELFA, NFRKB, NMS, NOC4L,
NR1D2, NUP58, NXF2, NXT1, PDCL, PDCL3, PFDN1, PFDN4, PGAM1, PLA2G10, PNISR, PPAT, PPIE, PPP1CA, PPP2CA, PPP3CB, PPRC1, PRAMEF7, PRB1, PRDX3, PRKRA, PTK2, PTMS, PTPA, RAPGEF1,
RIMBP3B, RLIM, RNASEK, RNF145, RNF4, RPL29, RPL36AL, S100G, SAP130, SART1, SDF2, SFSWAP, SH3GLB1, SHLD2, SKA3, SKAP2, SLC44A3, SLC4A7, SMAGP, SNRPC, SNX13, SNX6, SPAG5, SPOPL, SRP72,
SSX1, SUCLA2, SUGT1, SUPT4H1, SURF4, SVBP, TAF13, TCEAL1, TCEAL7, TCERG1, TFEC, TIMM23, TIPRL, TLK2, TLN1, TOR1AIP2, TRIM14, TRIM61, TTF1, UBA5, UBA6, UBC, UBE2N, UBE2S, UBL3,
UCHL5, UGT1A9, USE1, USP8, VDAC2, VHL, VN1R1, VPS37A, VPS50, VTI1B, WDR46, WDR83, WFDC13, XIAP, XRN1, YEATS4, YWHAE, YY1, ZMAT2, ZNF486, ZNF527, ZNF676, ZNF93, ZNF98
